Organism: Rattus norvegicus
Source: Gene Ontology annotations
Aspect: biological process
Evidence codes: IBA biological aspect of ancestor; IEA electronic annotation

Genes annotated directly (1):
- mt-Co2 (cytochrome c oxidase II, mitochondrial): involved in, IBA

Genes annotated directly: involved in, IEA (5):
- mt-Nd4 (NADH dehydrogenase 4, mitochondrial)
- mt-Nd4l (NADH dehdrogenase 4L, mitochondrial)
- mt-Nd5 (NADH dehydrogenase 5, mitochondrial)
- Ndufa7 (NADH:ubiquinone oxidoreductase subunit A7)
- Ndufs1 (NADH:ubiquinone oxidoreductase core subunit S1)

Further genes annotated to more specific terms (77):
- Ndufc2 (NADH:ubiquinone oxidoreductase subunit C2)
- LOC100361008 (Cytochrome c oxidase subunit 5A, mitochondrial-like)
- Cyc1 (cytochrome c-1)
- Coq7 (coenzyme Q7, hydroxylase)
- Uqcrb (ubiquinol-cytochrome c reductase binding protein)
- Cycsl2 (cytochrome c, somatic like 2)
- Uqcr11 (ubiquinol-cytochrome c reductase, complex III subunit XI)
- Cox8a (cytochrome c oxidase subunit 8A)
- Snca (synuclein alpha)
- Ndufb3l1 (NADH:ubiquinone oxidoreductase subunit B3 like 1)
- Bid (BH3 interacting domain death agonist)
- Ndufs7 (NADH:ubiquinone oxidoreductase core subunit S7)
- Cyct (cytochrome c, testis)
- Ndufs3 (NADH:ubiquinone oxidoreductase core subunit S3)
- Ndufv3 (NADH:ubiquinone oxidoreductase subunit V3)
- ENSRNOG00000062467
- Ndufa12 (NADH:ubiquinone oxidoreductase subunit A12)
- Ndufa8 (NADH:ubiquinone oxidoreductase subunit A8)
- Cox5b (cytochrome c oxidase subunit 5B)
- Uqcrq (ubiquinol-cytochrome c reductase, complex III subunit VII)
- Cox7a2l (cytochrome c oxidase subunit 7A2 like)
- Cox7c (cytochrome c oxidase subunit 7C)
- Cox5a (cytochrome c oxidase subunit 5A)
- Coq9 (coenzyme Q9)
- Sdhc (succinate dehydrogenase complex subunit C)
- ENSRNOG00000066702
- mt-Nd2 (NADH dehydrogenase 2, mitochondrial)
- Ndufs6 (NADH:ubiquinone oxidoreductase subunit S6)
- Sdha (succinate dehydrogenase complex flavoprotein subunit A)
- Ndufa11 (NADH:ubiquinone oxidoreductase subunit A11)
- Cox8b (cytochrome c oxidase, subunit VIIIb)
- Ndufv1 (NADH:ubiquinone oxidoreductase core subunit V1)
- Ndufa10l1 (NADH dehydrogenase (ubiquinone) 1 alpha subcomplex 10-like 1)
- mt-Cytb (cytochrome b, mitochondrial)
- Uqcrh (ubiquinol-cytochrome c reductase hinge protein)
- mt-Co3 (cytochrome c oxidase III, mitochondrial)
- Bdnf (brain-derived neurotrophic factor)
- Uqcr11l1 (ubiquinol-cytochrome c reductase, complex III subunit XI like 1)
- ENSRNOG00000069425
- Cox8c (cytochrome c oxidase subunit 8C)
- Ndufb6 (NADH:ubiquinone oxidoreductase subunit B6)
- Mtch2 (mitochondrial carrier 2)
- Cox7b2 (cytochrome c oxidase subunit 7B2)
- Cox7a2 (cytochrome c oxidase subunit 7A2)
- Ndufa10 (NADH:ubiquinone oxidoreductase subunit A10)
- Ndufv2 (NADH:ubiquinone oxidoreductase core subunit V2)
- Cox6a1 (cytochrome c oxidase subunit 6A1)
- Sdhaf2 (succinate dehydrogenase complex assembly factor 2)
- Ndufs2 (NADH:ubiquinone oxidoreductase core subunit S2)
- Cox4i1 (cytochrome c oxidase subunit 4i1)
- Uqcc3 (ubiquinol-cytochrome c reductase complex assembly factor 3)
- Sdhd (succinate dehydrogenase complex subunit D)
- LOC120097699 (cytochrome b-c1 complex subunit 10-like)
- Cox6a2 (cytochrome c oxidase subunit 6A2)
- Dguok (deoxyguanosine kinase)
- Mir451a (microRNA 451a)
- LOC120093241 (ubiquinol-cytochrome-c reductase complex assembly factor 3-like)
- Cox7a1 (cytochrome c oxidase subunit 7A1)
- ENSRNOG00000070267
- Uqcr10 (ubiquinol-cytochrome c reductase, complex III subunit X)
- Uqcrfs1 (ubiquinol-cytochrome c reductase, Rieske iron-sulfur polypeptide 1)
- Dld (dihydrolipoamide dehydrogenase)
- mt-Nd3 (NADH dehydrogenase 3, mitochondrial)
- Ndufb3 (NADH:ubiquinone oxidoreductase subunit B3)
- Cox4i2 (cytochrome c oxidase subunit 4i2)
- Uqcrc1 (ubiquinol-cytochrome c reductase core protein 1)
- Uqcrbl1 (ubiquinol-cytochrome c reductase binding protein like 1)
- Ndufb3l3 (NADH:ubiquinone oxidoreductase subunit B3 like 3)
- mt-Nd1 (NADH dehydrogenase 1, mitochondrial)
- Cox7b (cytochrome c oxidase subunit 7B)
- Ndufb9 (NADH:ubiquinone oxidoreductase subunit B9)
- Ndufs8 (NADH:ubiquinone oxidoreductase core subunit S8)
- Ndufb8 (NADH:ubiquinone oxidoreductase subunit B8)
- mt-Nd6 (NADH dehydrogenase 6, mitochondrial)
- Sdhb (succinate dehydrogenase complex iron sulfur subunit B)
- Cycs (cytochrome c, somatic)
- Cox7cl1 (cytochrome c oxidase subunit 7C like 1)

GO term: ATP synthesis coupled electron transport
The transfer of electrons through a series of electron donors and acceptors, generating energy that is ultimately used for synthesis of ATP.
Identifier: GO:0042773
Parent terms: is a respiratory electron transport chain; part of oxidative phosphorylation
Child terms with annotated genes: mitochondrial ATP synthesis coupled electron transport (80)
